Transcription factor: CEBPB (CCAAT enhancer binding protein beta)
Species: Homo sapiens
Database: ChEA3, ReMap ChIP-seq library
Content: genes near the strongest ChIP-seq peaks of the factor, merged over experiments

Putative targets (1454):
MIR21 BHLHE40-AS1 RNU6-450P BHLHE40 IRF2BP2 MALAT1 LINC00184 ID1 NEAT1 MIR3193 MIR612 ATXN1 MIR3128 FTH1 SLC38A2 LINC01303 USP3 ANXA1 TRIB1 LINC02288 LINC01554 DLGAP1-AS2 RNU6-384P PLD1 UBC
MIR5188 ERRFI1 IRF2BPL BORCS6 MIR4470 ASPH DLGAP1-AS1 TRIM7 ANXA2R H4C5 KLF6 H2BC7 H2AC7 TRIM41 MIR4638 MIR4530 ZFP36 H4C11 H3C4 PLEKHG2 H2BC8 H2AC8 BEST1 LINC01354 CHD2
MIDEAS H2BC14 H2AC14 HM13-AS1 H3C10 MIR3175 H4C12 H2AC13 H2BC13 HNRNPF FOS MIDN TRMT112 PRDX5 CIRBP NR1D1 MIR4505 MIR29B1 ARID5B DDIT4-AS1 DDIT4 ESRRA SNORD3J EPAS1 NQO2
LINC01011 H3C6 TMEM107 MIR29A AFF1 AURKB ACTN4 SERPINB1 CBX4 SESN2 LINC01220 LINC00880 SNORD118 LYRM1 ERI2 DCUN1D3 H4C4 MSL1 TM4SF1 H3C2 TM4SF1-AS1 HJV B4GALT1-AS1 LINC02004 MIR4645
H2AC4 B4GALT1 SNORA50C SNORD104 SNHG25 PER1 VAMP2 H4C2 SMAD3 DUSP1 MCL1 H2BC15 RN7SL200P ATP5F1D TNFRSF1A CATSPERZ ANXA2 AMPD3 NFIL3 ABALON ADAMTSL4-AS1 RNU6-927P H2AC15 TNS4 LINC01962
RN7SL391P RNU6-742P MIR6730 NIBAN2 DDAH1 RHOF CCN1 ZCCHC8 ADM BCL2L1 STAT3 PTP4A2 LINC01089 GASAL1 SETD1B HEXIM2 LINC01714 TRAF3IP2 RN7SL600P CIRBP-AS1 RNU4ATAC15P RNU1-7P H4C1 LINC01977 RNU1-88P
TMEM212 H2BC3 RN7SL473P EPHA2 H1-3 CFLAR ATP8B1 LINC00324 COPZ1 NFE2 PARD6B GADD45A AMN1 DHRS3 HEXIM1 H3C1 ENO1-AS1 H3C3 CEBPB ENO1 RNU6ATAC18P CEBPB-AS1 EHF ATP5IF1 ID3
CBARP EEF1A1 TXNIP CAPZA2 HERPUD1 CXCL8 HINT3 RTN3 SNORA14A LINC00189 BACH1 TGFBR2 MAP3K8 MYC FLNB TRIB3 ZNF217 RNU7-107P RNU6-304P CHASERR ENO3 ZFP36L1 VAPA PFN1 POLR2E
LINC01273 RN7SL329P RAB10 MED29 MIR6883 ILRUN LINC01348 SMAD7 PAF1 ATL3 CASC11 CD44 PANDAR CCNL1 H1-1 H4C6 H2BC12 H2AC12 IER2 STX10 LINC01503 MIR3143 MIR4714 GPRC5A CTSB
ZBTB35 MIR6728 CDKN1A GPX4 MIR3925 MBD6 KYNU MIR4472-2 RNA5SP450 DDIT3 LINC01730 NR2F2-AS1 RARA SBF2 YWHAG CAVIN1 H4C8 FEM1B AKIRIN2 SLC25A11 QNG1 MIR616 H4C9 RNF167 LINC00963
LGALS3 LINC02265 ANG NR2F2 RNASE4 SNORD96A UPK2 GSN-AS1 TRIP10 SLC16A5 PTK2B GPR108 SPATS2L FOXF2-DT BCL9L NABP1 TRIM35 HMGN4 DNAJC8 ARHGEF12 ERN1 CITED2 ZNF281 MIR6791 TSKU
IL1R1 RNU7-45P MKNK2 MIR4257 ETS2 MIR1284 ST3GAL1 LDLR PLCD3 CDC42EP4 ITGB1 DENND4A LINC02539 DUSP6 MIR4651 S100A11 RSRC2 VIM RTN4 CCDC88B MIR1469 FOXO3 RNU6-950P PHLDA3 KNTC1
SERPINB6 LINC01910 H2BC4 H2AC6 GLRX ACBD4 VIM-AS1 FAM174C FRMD8 HSPB1 SNORD95 YAP1 SOS1 ZMYND8 TGFBI JSRP1 FOSL2 OAZ1 S100A10 THUMPD3-AS1 UBE2V1 HM13 SLC25A37 SETD5 TNFRSF10B
ABCC3 KCNK4 ADAMTSL4 RN7SL734P PELO ROCK2 ITGA1 CDT1 CAPN2 RNU6-942P CLIP1-AS1 RIPOR3 MIR554 BCL3 PIM1 H2AC11 TECR LENEP MIR614 ENSA PDCD4-AS1 PDCD4 ZBTB7B PRCC MBNL1-AS1
H1-2 H2BC11 LRP1 MIR7155 SDF2L1 CSRP1 PEDS1 SLC25A45 PEDS1-UBE2V1 PHLDA1 CCDC116 ZHX2 ZFP36L2 SP1 ARHGAP21 FLAD1 STAT6 TRA2B TIPARP-AS1 YDJC TIPARP H4C7 CREG1 RPS10P7 C3
LIVAR PRRC2B LINC01126 SPC24 SLC1A5 USP36 AP5S1 BMF-AS1 RNU6-1243P PCED1B-AS1 RNU7-195P C11orf91 CASC19 LINC01909 MIR6758 NAIF1 SLC25A25 PIK3C2B PPTC7 MARVELD1 SZRD1 CDC42BPA H2BC6 BYSL ALAS1
GNA12 MED20 FBXO42 BBC3 TUFT1 CCDC9 GAPLINC DOCK5 MIR6886 PFDN1 LINC00862 ANKRD40 SCYL1 MYH9 CETP ADAP1 MIR6124 AVPI1 GDF15 COX19 MICAL2 RNA5SP233 MIR4492 AMIGO2 RN7SL688P
ZMIZ1 C6orf141 ARL4A ITPRIPL2 PCED1B LINC01932 CPE SACK1A NEDD4L MDS2 TGM2 TFPI LINC00592 LINC02874 APBB3 SLC35A4 CASC3 CD55 TPX2 MIR4258 LRP11 RN7SL174P MIR6831 NUDT4 ARHGAP26-IT1
RBM39 RNU6-471P AHCYL1 MIR3189 PPP1R15B SPATA2 ZMIZ1-AS1 RNU6-1093P PTTG1IP PC EHD1 CKS1B HNRNPA1 CBX5 SHC1 FOSB SERPINE1 IL17RE PLIN2 TLCD5 TRAFD1 MIR7-1 SAT1 RNF114 RNU6-993P
RN7SL303P H3C7 ANO6 CHRNA9 CARHSP1 LINC00572 SPAG7 RN7SL706P MIR145 PRDX3 RNU4-2 SRA1 H2BC5 FOXQ1 HCG20 RNU4-1 MIR143 MIR301B RNU6-952P RHOBTB2 RPS16 RNU6-951P CLIP1 LAPTM4A MIR639
PKM APRT MIR130B RNU4-25P H2BC9 IFNGR1 LINC01094 DNAJB1 SUPT5H LINC01132 CRYBA1 MDM4 JAGN1 FAM174B JUNB POR MTHFD2L RNF145 MMD ARHGAP17 GP1BA MIR6787 MIR6076 NUAK2 IL18
H1-4 ANXA3 TRIM55 MITF MIR3163 HDGF NFKBIZ SRSF3 TFAP2A SERPINB9P1 ZNF487 SLC16A3 HAPSTR1 JARID2-AS1 TRERNA1 KITLG LINC02099 MIR5684 NIPAL3 ADGRG1 LINC00589 SNX27 MIR548C MIR3190 TEX12
SPEN MIR8085 ANO10 ABT1 MIR6864 MIR192 CDC42EP1 BIRC3 ITPRIP PLEKHG6 PTEN CXCL2 ZBED11 FBXL5 KLLN MIR194-2 JARID2 GIPC1 RNU6-990P RACK1 RN7SL2 RNU7-97P CFLAR-AS1 KDM6B MIR6865
RNU1-117P TFAP2A-AS1 H2BC10 NCOA7 FST IRF2BP1 LINC01460 RN7SL418P MARCHF10 COL1A1 IL1RAP AIF1L STPG1 ATP5PD CALM2 MIR760 BICDL3P RNF157 RNU6-1248P LGALS2 ALCAM LINC02913 RN7SL265P FIBCD1 H3C8
TPT1-AS1 GRK5 TPT1 RNU6-10P LRP1-AS RNY4P34 LINC01619 SEMA3C BCAR3 ABHD5 DLG1 SNTB1 BCL2L10 SNORA31 KRT7 MXI1 HNMT TMBIM1 TGM3 CRYAB SLC2A1-DT UBAP1 IMP3 EIF1 HES7
DIXDC1 SLC2A1 RN7SL353P GSR GRK5-IT1 MB JAK1 CCN5 RNA5SP351 TILAM RNU7-14P TPM4 MRPL24 BAD RNVU1-32 SLC7A5 EMP1 LUCAT1 DBP MLXIP SNX33 RNU7-1 SEC62-AS1 MNT CCL20
DLG1-AS1 BZW2 RNU1-38P GLRX5 STOM ABHD11 SDC4 CD44-AS1 C12orf57 SIK3 MIR194-2HG SCARNA13 TRNP1 TCIM RNA5SP44 ANKMY2 EPC1 SPRED2 PTPN6 ITGB1-DT BCR TRIM2 SYNJ2-IT1 MARK3 ATP2B4
RPEL1 ETV6 HOXA6 COQ4 CDC6 LINC01855 BCL6 EXT1 ARHGAP9 LRRC8A TRUB2 RNA5SP216 HOXA5 HOXA3 LINC00544 KYAT1 TNRC18 PXN RNU6-547P VAMP5 MIR1293 HIPK3 NUMB FBXO48 MIR3188
MIR23A NRSN2-AS1 TENT5A LINC02324 MIR27A DSP TEAD1 MIR6088 MIR24-2 MYL6B APLF SNHG10 JUND LTBR STC2 ACTN1 BTG1 FAM50B ZNF598 LINC01023 RNASE11 KCNK15 NPW COXFA4L3 MIR200CHG
MIR147B RNU2-4P KCNK15-AS1 NCEH1 SH3RF1 ZNF230 MTUS1 ACTN1-DT AFAP1 PTPN12 MIR200C ABLIM3 FZD4 TES PMAIP1 LAMTOR4 UQCRHL STK40 ACLY APOL6 CASS4 TNFAIP3 TRABD2A MIR141 PLEKHA2
ODAD4 BTBD2 ZNF706 HOXA7 RN7SL636P KIF3C TMSB10 LINC01827 RN7SL126P NRSN2 LINC00910 IER3 ESYT1 CTDSP1 ZC3H10 SRP9 TNS3 ECH1 TRIB2 AGT RAB6A MIR4321 NANOS3 BMF RN7SL573P
RNU6-253P MIR4444-1 C11orf52 CABLES1 FOXP1-IT1 LAMC3 SLC39A14 RNU1-133P CDH17 ATN1 LINC00886 HK2 MLLT10 PALMD PIEZO1 SH3GL1 MIR620 HNRNPA3 SIRT4 DCBLD1 BDKRB1 CYP2W1 PALLD ALOXE3 EEF1E1-BLOC1S5
CDHR2 EEF1E1 SLC39A10 RN7SL749P IER3-AS1 MRPL53 SLC11A1 PROSER2 RNU2-31P KLF9 RNF44 PDLIM5 FLOT1 ACSL3 RHEB ERCC1 CBX8 MYL6 NEK8 RNU6-1304P MYPN RNA5SP429 MBNL1 CTSC WEE1
H2AC16 ZBTB7A SEC62 HSPA1B RPL18 IGF2BP2 FBXO31 H1-6 MGME1 SNX5 SPHK2 RN7SL219P SNORD4B UBALD2 GABARAPL1 STARD10 SEC14L5 RNVU1-6 RAB36 MIR1204 TTC31 SNORD42A KLF3-AS1 HNRNPLL SOCS3
CHAF1A CCDC142 B4GALT5 TMSB4X CCDC80 ALDH2 SKIDA1 TLCD1 RSPH14 CRYZL1 PRDX2 PNRC2 SNORD4A RPL41 MIR4761 EIF4EBP3 MBNL2 C1R AMH MIR103A2 UBXN8 ARAP1 MRPS23 SMIM3 BCO2
VAT1 QSOX1 MIR5702 RND2 LINC01800 CYGB GPRC5D-AS1 MIR4797 OSER1 EEIG1 UGP2 IL17RC MIR1288 VAMP8 GGCX PTP4A1 STX1A OSER1-DT LINC01719 WDR74 RNU2-2 MIR1285-2 KLF3 OGDH H1-5
SLC20A1 LUC7L3 NAA25 SCNN1A MIR4680 SNORD42B TRMT11 AHSG P4HB WBP4 ITSN1 MIR6854 ELF1 TIA1 AKR1B1 DENND1A C2orf42 ZNF516 RNU6ATAC32P PCBP1-AS1 ZNF516-DT APOLD1 PCYOX1 TTC19 SCARNA12
RN7SL346P NFIC KCTD2 PPM1B MAP4K3 KRT7-AS NAB2 STAT1 CDK4 CRIM1 MARCHF9 IFI35 PEBP4 RN7SL505P ZSWIM7 RPL23A LINC01960 FTL SYS1 CXCL17 SNAI2 RN7SL3 MIR6775 SNHG16 PVT1
CHPT1 CYP27B1 MAP1LC3B LBH CA11 TXLNG GADD45B H2AC17 H3C12 MGLL H2BC17 DMTF1 NEMP1 LINC01270 PACSIN2 SFXN4 RN7SL236P SLC7A7 USP47 COTL1 MRPL52 ZC3H12A MRPL15 ESYT2 LITATS1
CALML3-AS1 H4C3 RNU6-362P SYNGR3 ZNF184 DENND10 HERC4 THRB-AS1 RAB11FIP1 RN7SL684P E2F2 EEF1AKMT3 CDK17 MIR6750 DCTN2 NEMF MBLAC1 RN7SKP155 MIR148B KRT86 LINC01818 SUB1 C1RL-AS1 C1orf116 CDH1
SNORD1C HSPA9 SREBF1 THRB TLE3 LPIN2 CIMAP1B LINC01485 LAMB1 MSANTD3 MIR633 CACYBP PFKFB2 RNU6-307P MOCS3 DPM1 PGS1 MIR4668 RNU6-882P MIR6732 RAB34 ZBTB1 CCDC57 CMIP MIR26B
LINC02541 BKGD RARA-AS1 METTL1 LGR4 RNA5SP96 TM4SF4 PDXK GARS1 SLC11A2 TRDMT1 MOGS CISD1 SLC19A2 ARID3A RNU6-1216P SIAH2-AS1 TGIF1 MIR1260B IPMK ZBTB25 VPS37B SNHG32 ATG16L2 C1RL
CCNI CCR7 MIR5689HG OR6S1 SYS1-DBNDD2 HSPB2-C11orf52 PPP1R27 ENC1 CEACAM16 REV1 SCARB1 SET TXNDC2 RN7SL237P ATP6V0A1 NTMT1 HOXA10-AS SIAH2 TFIP11 OGT PRR5L MIR4785 INO80C SACK1E HEXB
RHOBTB3 H3C11 PPL PCBP1 RNU6-925P LINC00518 RAD23B IQCN LIPH LINC02274 RNU6-1137P DBN1 HSPB2 GNLY SNORD17 TACR2 SNORA28 SNORD48 KIF27 RBCK1 H3-4 ASPRV1 PEAK3 STK17A SOX9
ZNF107 HOXA4 RNU6-1013P WWC1 IRAK2 MYOF ATP13A3-DT PHB2 RAB1A PAFAH2 LINC00607 ASXL1 MIR196B EMG1 BFSP1 AGTRAP CTDNEP1 TYMP DDX47 ELP5 HSPA1A SLC7A11 SPRY4-AS1 ZC3HAV1 AREG
LINC00887 MSMO1 RN7SL494P SNORA4 GP1BB MIR4692 NFKBIA CALML3 H4C13 SNORA63 STMP1 ETF1 VTRNA1-1 KLHDC7B EIF5 MIR378A TMEM14EP LRRC25 DTX4 OSGIN2 RRBP1 VCAN MED18 SNORD1B RNA5SP89
SNORA81 MIR1248 HSPA1L HOXA-AS3 NFE2L1 KRT80 CAV1 SGMS1-AS1 JDP2 MCRIP1 SNORD22 EGOT CNST FSTL1 MIR222HG AP5B1 MIR4658 JUP RN7SKP11 LIF-AS1 BZW1 LINC01564 TENT5B TFB2M DSTN
COPG1 LMBR1L S100P SEMA4B CEBPG LSM4 CIDEC MMP14 MIR638 MAPK14 PI4K2A SLC25A19 DNM2 SNORD30 SGMS1 SNORD1A HIVEP1 MIR6090 FBXL18 SMOX ANKRD11 SNORA40 U2AF1L4 SPSB1 H2BC26
NPC1 GLI1 HNRNPK STAT5B PIGC H2AC25 PSENEN MSANTD3-TMEFF1 SPRY4 OLMALINC RNU6-157P SNORD2 CSTF1 CHKA SCARNA2 RMI1 VTRNA1-2 AURKA TRAM2-AS1 RNU7-26P C11orf86 ADGRG3 CNOT12 NUP214 TRAM2
SPG7 WASL PLOD2 LIN37 KPNA7 ERI1 LURAP1L TYW2 SNORD28 ARHGEF19-AS1 TMIGD1 MRPL18 GABARAP GFER NOXO1 RMDN2 TCP1 MAML2 APOC1 IQGAP1 EID1 WBP2 DGKQ FER IDUA
SESTD1 CLMP TMEM88 CTDSP2 SNORD27 RNU6-968P SNORA59A ZP3 RNU6-497P PPP2R2A CHTOP IDH1-AS1 PRCD EZR MARS1 CLN6 ATP2A2 SNORD26 ABHD2 SYNJ2 IGFLR1 CPD CSF3R PYGB MRPS15
RAB20 MRPL44 PPP2R5A RNA5SP444 SNORD25 MIR1304 CDV3 ATF7IP2 C19orf33 PPARGC1B JAG1 IER5L RNF139-DT COMMD9 EXOC6B ANKRD29 SLC26A1 POLR3GL MRPL58 MAP3K5 STT3B FMNL1 NEDD9 MT1A EZR-AS1
RASSF3 SNHG1 SNORD52 RNU6-1154P TINAGL1 SNORA18 RNF139 PYGO2 ANKRD34A SLC3A2 CASP9 EDEM1 CATIP-AS1 ENO2 LASP1 BTN3A2 LRRC20 BCL10 CDC37L1-DT EGFR ATP13A3 CDC37L1 DDB2 RN7SL398P RNU6-433P
KIF5A CSNK1D PDZD8 LITAF NR6A1 DNAJC16 LINC02481 SNORD5 LETMD1 CLIP4 RUSC2 PRMT5-AS1 DRC10 RBM23 TPCN1 MT1F S100A13 MT1B MYPOP RNASEH2A FURIN PPIL2 TRAPPC14 PHF21A IER5
MIR6749 SPTAN1 CSRNP2 ARHGAP45 CRYBG2 RNF181 UTRN LINC02015 MIR6757 FOXP1 TSPAN8 LGR5 ARL4D TNIP1 EIF4A2 TSPAN15 MIR4666A PIP4P2 SEPTIN5 LINC01614 HMOX1 LBX2-AS1 CARMN CAMK2G EPSTI1
HES1 ROS1 RNU6-1088P FAM184A LINC01004 ASAP2 SH3PXD2A DLX2 DLX2-DT CCT5 SRI ATPSCKMT RN7SL466P LEKR1 SNORA8 LINC00885 RTL10 GNB1L LBX2 STXBP1 TAF6 MAP4 RNU6-881P DNAJB12 PGPEP1
KLF5 WARS1 ZSWIM6 LINC02399 PHF23 WDR25 POLG2 SACK1A-AS1 HOXA9 MED24 CNPY4 SIN3A IRS1 WDPCP LUADT1 SNORA1 SCD MIR5689 LINC01271 ID2 RN7SL108P WIPI1 SNORA29 SNORD63 ID2-AS1
SLC2A2 HBP1 PRTFDC1 STAT5A MT1G OVOL1 SNORD63B KMT2E SMARCA2 RNA5SP146 MIR561 PIP4P1 RNU6-1273P COX20 RNU6-756P ELOVL5 SLC7A6 MT1H KMT2E-AS1 RPL23 S100A1 MIR3620 UBN2 GPX1 CAVIN2
ARMC7 QKI HNRNPL RN7SL363P
